Organism: Homo sapiens
Source: miEAA, miRTarBase mature

microRNAs (4):
- hsa-miR-193b-3p
- hsa-let-7a-5p
- hsa-miR-26b-5p
- hsa-miR-34a-5p

microRNA set: HIST1H1D
